Organism: Rattus norvegicus
Source: Rat Genome Database disease ontology annotations
Evidence codes: ISO sequence orthology

Genes annotated directly (1):
- Prkag2 (protein kinase AMP-activated non-catalytic subunit gamma 2): ISO from CTD; ISO from OMIM; ISO from ClinVar PMID:11371514

Disease: lethal congenital glycogen storage disease of heart
A glycogen storage disease characterized by glycogenosis confined to the heart, hypoglycemia and cyanosis, and has material basis in autosomal dominant inheritance of heterozygous mutation in the gene encoding the noncatalytic gamma-2 subunit of AMP-activated protein kinase (PRKAG2) on chromosome 7q36.
Identifier: DOID:0090101
Synonyms: fatal congenital hypertrophic cardiomyopathy due to glycogenosis; fatal congenital hypertrophic cardiomyopathy due to GSD; fatal congenital nonlysosomal cardiac glycogenosis; glycogen storage disease of heart; phosphorylase kinase deficiency of heart
Parent terms: is a physical disorder; is a heart disease; is a glycogen storage disease
